Set: aap-1
Species: Caenorhabditis elegans
Database: WormEnrichr library PPI Hubs BioGRID 2018
Set type: interaction partners of the named gene

Genes (10):
- atp-2 (ATP synthase subunit beta, mitochondrial)
- bigr-1 (HAD family phosphatase)
- mog-5 (putative pre-mRNA-splicing factor ATP-dependent RNA helicase mog-5)
- pal-1 (Homeobox protein pal-1)
- pgp-6 (P-GlycoProtein related)
- rpl-3 (Large ribosomal subunit protein uL3)
- spp-24 (Saposin B-type domain-containing protein)
- tsp-10 (Tetraspanin)
- Y45G5AL.1 (Late endosomal/lysosomal adaptor and MAPK and MTOR activator 1)
- Y46E12BR.1
